Organism: Homo sapiens
Source: Enrichr library Rare Diseases AutoRIF ARCHS4 Predictions
Set type: genes associated with a disease
Resource: https://amp.pharm.mssm.edu/geneshot/

Genes (200):
SLC39A7, CLUH, FGFR4, UBE2Z, INPPL1, PRKCSH, FLII, MGAT1, F2, SPINDOC, KIAA2013, CNOT1, GAA, CHMP4B, ASGR2, SMARCD2, AP3D1, INF2, CHERP, POR, PHRF1, U2AF2, GAK, ABL1, SART1,
PPP6R1, ILF3, GNB2, EIF4G1, GRINA, DOT1L, C2, TRIM25, PTBP1, PCK2, ARHGEF16, ALDH4A1, CTDSP1, ISY1-RAB43, MYO9B, PACSIN2, ITGB5, PRRC2A, HNRNPL, ANAPC2, SBNO2, CCDC71, SMPD4, DNM2, LSR,
ITIH2, ARFGAP1, WWC2, MLEC, SETD1A, SERPINF2, SEPTIN9, CTNND1, GLUD1, PGAP6, VPS37C, GRN, ABCD1, CPSF7, ACIN1, SELENOP, PCBP1, TNIP1, XAB2, INTS1, PI4K2B, HNF4A, PIM3, FABP1, SMG5,
UPF1, RAB5C, CARM1, INCENP, GCN1, SERPINA5, EIF3B, FURIN, TMEM259, POM121, GATAD2A, KLF16, MAPKAPK2, CTSZ, REXO1, PCNX3, SDF4, HCFC1, RNPEP, RAB20, STK24, CLCN7, STRN4, HNRNPUL1, ATXN2L,
SEPHS2, BAX, MYBL2, SURF4, PAH, FBRS, PLXNB2, FBXL19, WDR81, LAMP1, DHX37, GANAB, TJP2, KDM5C, RAB35, VAV2, TAOK2, ATXN7L3, PPIF, TM9SF4, NOP9, RAVER1, SERPIND1, TRAF7, AMBP,
SZRD1, SCAF1, BAG6, TFE3, DCAF15, ILRUN, SRC, LMNB1, LRP5, ORMDL3, WDR5, CERS2, PLCB3, WDR1, RRBP1, LMNB2, FLVCR2, TMEM63B, TRIP10, SEMA4G, C4A, ITIH3, PBX2, NOMO1, F11R,
COL18A1, MAFG, TTYH3, RAB17, TGOLN2, GNA12, P4HB, C3, TMEM214, SUPT6H, DHX38, ABCC1, LRRC59, GRAMD1A, BCL3, AKT1, ARHGEF11, AHCY, LASP1, NAGLU, AKT1S1, B4GALT5, TRIM28, TMEM127, RCC2,
SLC39A14, ZDHHC5, CCAR2, NUCB1, MAN2B1, NACC1, TMBIM1, CNOT3, NELFB, APOH, SLC4A2, SEC61A1, ERF, VASP, NECTIN2, SMARCD1, KHSRP, KHNYN, OGFR, A2M, APH1A, TKT, PDIA4, MOGS, MGAT4B

Gene list: Yolk sac tumor
